Organism: Mus musculus
Source: miEAA, miRPathDB GO Molecular function mature

microRNAs (1):
mmu-miR-3964

microRNA set: alcohol binding
